negative regulation of neuron remodeling (GO:1904800)
Mus musculus, miEAA, GO Annotations indirect mature

microRNAs (1):
- mmu-miR-340-5p
